Organism: Homo sapiens
Source: Enrichr library Rare Diseases GeneRIF Gene Lists
Set type: genes associated with a disease
Resource: https://www.ncbi.nlm.nih.gov/gene/about-generif

Genes (26):
TRIM32, TPT1, CXCL9, CXCL10, TLR9, NLRP3, TLR8, TNFSF4, CHEK2, MMP2, DEFB4A, HLA-A, HAMP, NFKB1, MMP9, IDO1, NOD2, NLRP1, LTF, NOD1, TLR10, CXCL11, VEGFA, IFNB1, VEGFC,
IL17A

Gene list: Herpetic keratitis
